Gene set: SMARCA2
Species: Homo sapiens
Database: Harmonizome dataset Pathway Commons Protein-Protein Interactions
Description: SWI/SNF related, matrix associated, actin dependent regulator of chromatin, subfamily a, member 2. The protein encoded by this gene is a member of the SWI/SNF family of proteins and is highly similar to the brahma protein of Drosophila. Members of this family have helicase and ATPase activities and are thought to regulate transcription of certain genes by altering the chromatin structure around those genes. The encoded protein is part of the large ATP-dependent chromatin remodeling complex SNF/SWI, which is required for transcriptional activation of genes normally repressed by chromatin. Alternatively spliced transcript variants encoding different isoforms have been found for this gene, which contains a trinucleotide repeat (CAG) length polymorphism. [provided by RefSeq, Jan 2014] (NCBI Entrez Gene Database, 6595)
Link: http://www.ncbi.nlm.nih.gov/gene/6595
Set type: interacting protein
Association: protein-protein associations from low-throughput or high-throughput protein-protein interaction data
Measurement: association by data aggregation

Genes (730):
ABCF1, ABCF3, ACIN1, ACTB, ACTL6A, ACTL6B, ACTR1A, ACTR2, ADD1, ADNP, AFG2A, AFG2B, AHCYL1, AHCYL2, AHDC1, AHNAK, ANAPC1, ANLN, ANXA7, AP1B1, AP3B1, APBB1IP, API5, AQR, AR,
ARAP1, ARCN1, ARF4, ARF5, ARFGEF2, ARHGEF1, ARHGEF2, ARID1A, ARID1B, ATF2, ATM, ATR, ATRX, AURKA, AURKB, BABAM1, BANF1, BAZ1A, BAZ1B, BAZ2A, BCAS2, BCL7A, BCL7C, BCLAF1, BLM,
BMI1, BMX, BRCA1, BRD8, BRIX1, BTAF1, BUB1, BUB1B, BUB3, BZW1, BZW2, CAND1, CAPG, CAPZA1, CBFA2T2, CBFA2T3, CBX1, CBX3, CBX5, CBX8, CCNB1, CCNC, CCNE1, CCNT1, CCT2,
CCT3, CCT4, CCT5, CCT6A, CCT7, CCT8, CDC16, CDC23, CDC27, CDC5L, CDC73, CDCA8, CDK1, CDK12, CDK3, CDK8, CDK9, CDKN2AIP, CDX2, CEBPA, CEBPB, CHAF1A, CHAF1B, CHAMP1, CHD1L,
CHD3, CHD4, CHD7, CHD8, CHEK1, CHERP, CKAP5, CLP1, CNOT1, COPA, COPB1, COPB2, COPG1, COPG2, COPS3, COPS5, COPS6, CPNE3, CPSF1, CPSF2, CPSF3, CPSF4, CPSF7, CREBBP, CSE1L,
CSK, CSTF3, CTNNA1, CTTN, CUL1, DCTN1, DCTN2, DDX1, DDX17, DDX19A, DDX19B, DDX21, DDX23, DDX39A, DDX39B, DDX3X, DDX41, DDX42, DDX46, DDX5, DEK, DEPDC7, DHX15, DHX8, DHX9,
DIAPH1, DIAPH3, DIDO1, DMAP1, DNAJA1, DNAJC13, DNM1L, DNM2, DOCK1, DOCK2, DPF1, DPF2, DPF3, DRG1, DSN1, DSP, DYNC1H1, DYNC1LI2, E2F1, E2F4, E2F5, EBNA1BP2, EED, EEF1A1, EEFSEC,
EFTUD2, EHD1, EHD4, EHMT1, EHMT2, EIF2S1, EIF2S2, EIF2S3, EIF3E, EIF3G, EIF3H, EIF3I, EIF3L, EIF4A1, EIF4A3, EIF4G2, EIF5B, ELAVL1, EMD, ENAH, EP300, EPAS1, EPPK1, EPS8L2, ESR1,
ETF1, ETS1, ETV6, EXOC1, EXOC2, EXOC3, EXOC4, EXOC5, EXOC7, EXOSC10, EXOSC6, EZH2, FANCI, FASN, FEN1, FERMT1, FHOD1, FIP1L1, FUBP1, FUS, FYTTD1, G3BP2, GATAD2A, GATAD2B, GCN1,
GEMIN4, GMNN, GNA14, GSDME, GSK3B, GSPT1, GTF2I, GTF3C1, GTF3C2, GTF3C3, GTF3C4, GTPBP4, GULP1, H2AX, H3C15, H3C2, H4C6, HBS1L, HDAC1, HDAC2, HDAC3, HDLBP, HELLS, HIF1A, HIP1R,
HIRA, HLTF, HNRNPA0, HNRNPA1, HNRNPA2B1, HNRNPA3, HNRNPAB, HNRNPC, HNRNPD, HNRNPF, HNRNPH1, HNRNPK, HNRNPM, HNRNPR, HNRNPU, HSP90AA1, HSP90AB1, HSP90B1, HSPA12A, HSPA5, HSPA8, HSPB1, HSPD1, HTATSF1, IK,
ILF2, ILF3, ILK, IMPDH2, INCENP, INTS1, INTS12, INTS13, INTS3, IPO5, IPO8, IPO9, IQGAP1, JOSD2, KAT2B, KAT5, KDM1A, KHDRBS1, KIF11, KIF21A, KIF27, KIF2C, KIF4A, KIFBP, KMT2D,
KPNA1, KPNA2, KPNA3, KPNA4, KPNB1, KTI12, LDB1, LDLRAP1, LIMS1, LMNA, LRIF1, LRRC40, LRRC47, LRWD1, LUC7L2, LYL1, MAD1L1, MAGED2, MAP2K2, MAP2K3, MAP2K7, MAP7D3, MATR3, MAU2, MBD3,
MCM2, MCPH1, MDN1, MECP2, MED21, MED4, METTL13, MIS12, MLH1, MLKL, MORF4L1, MORF4L2, MRE11, MSH2, MSH3, MSH6, MTA2, MVP, MYB, MYC, MYH9, MYO15B, NACC1, NAP1L1, NARF,
NBN, NCAPD2, NCAPG, NCAPH, NCOR1, NCOR2, NDC80, NELFB, NELFCD, NFIC, NHERF2, NIBAN2, NIPBL, NOLC1, NONO, NR0B2, NR2C2, NR2F2, NR2F6, NR3C1, NR4A2, NSF, NSL1, NSUN5, NUCLEOLIN,
NUDC, NUF2, NUP153, NUP155, NUP37, OLA1, ORC2, ORC3, OXSR1, PABPC1, PABPN1, PAK1, PAK4, PARP1, PARP4, PARVA, PARVB, PAXIP1, PBRM1, PCBD1, PCBP2, PCF11, PCNA, PDCD6IP, PDLIM7,
PELP1, PFKM, PFKP, PHB1, PHF10, PHGDH, PICALM, PIK3R4, PITX1, PKN2, PKP3, PLEC, PLK1, PLRG1, PMF1, PNN, POGZ, POLD1, POLE, POLR1A, POLR1C, POLR2A, POLR2E, PPP1CA, PPP2CA,
PPP2CB, PPP2R1A, PPP2R1B, PPP2R5A, PPP2R5E, PRKAG1, PRKDC, PRMT5, PRPF19, PRPF40A, PRPF6, PRPF8, PRR14, PSMB2, PSMC1, PSMC2, PSMC3, PSMC4, PSMC5, PSMC6, PSMD1, PSMD11, PSMD12, PSMD13, PSMD2,
PSMD3, PTBP1, PUF60, PUM2, PURA, PWP1, RACGAP1, RAD18, RAD21, RAD50, RAE1, RALY, RAN, RANBP2, RANGAP1, RB1, RBBP4, RBBP5, RBBP7, RBM10, RBM14, RBM15, RBM17, RBM39, RBM4,
RBM45, RBMX, RCOR1, RELA, RFC2, RFC3, RFC4, RFC5, RIF1, RING1, RIOK1, RLF, RNF2, ROCK2, RPL12, RPL13, RPL19, RPL22, RPL23A, RPL26, RPL26L1, RPL3, RPL31, RPL36, RPL4,
RPL5, RPL7A, RPL8, RPLP0, RPS14, RPS18, RPS19, RPS25, RPS3, RPS6KA4, RPS6KB2, RSF1, RTCB, RUNX1, RUNX1T1, RUVBL1, RUVBL2, SAP30, SART1, SCAI, SCYL2, SEC22B, SEC23B, SEC31B, SEH1L,
SENP7, SEPTIN11, SEPTIN7, SEPTIN9, SETX, SF3A1, SF3A3, SF3B1, SF3B2, SF3B3, SF3B4, SFPQ, SGO1, SHOC2, SHROOM3, SIN3A, SIN3B, SIRT7, SKIL, SMAD2, SMAD4, SMARCA1, SMARCA4, SMARCA5, SMARCAD1,
SMARCB1, SMARCC1, SMARCC2, SMARCD1, SMARCD2, SMARCD3, SMARCE1, SMC1A, SMC2, SMC3, SMC4, SMCHD1, SMN2, SMURF2, SND1, SNIP1, SNRNP200, SNRNP40, SNRNP70, SNRPB2, SNRPD3, SNUPN, SNW1, SOD2, SOX2,
SPTAN1, SPTBN1, SQSTM1, SRP19, SRP54, SRP68, SRP72, SRRM1, SRRM2, SRSF1, SRSF11, SRSF2, SRSF3, SRSF5, SRSF6, SRSF7, SS18, SSBP2, SSBP3, SSBP4, SSRP1, SSX2, STAG1, STAT1, STAT3,
SUGT1, SUMO1, SUMO2, SUPT16H, SUPV3L1, SUV39H1, SUV39H2, SUZ12, SYMPK, SYNCRIP, TAF1, TAF12, TAF6, TAF9, TAL1, TAOK1, TARDBP, TBL1XR1, TBP, TCF12, TCF4, TCP1, TDP1, TERT, THOC1,
THOC2, THRAP3, TIAL1, TIMM50, TLE1, TLN1, TMF1, TMPO, TOP2B, TOX4, TRAP1, TRIM28, TRIM33, TRIP12, TRIP13, TRUB1, TSG101, TTK, TUBA3E, TUBA4A, TUBB, TUBB1, TUBB3, TUBB4B, TUBG1,
TUBGCP2, TUBGCP3, TUFM, TWF1, TYSND1, U2AF1, U2AF2, U2SURP, UBA5, UBC, UBE2M, UBE2N, UBE2Q1, UBL4A, UCHL5, UNC45A, UPF1, UPF2, UQCRC1, USP39, USP48, USP7, VASP, VDR, VIM,
VPS33B, VRK1, WAPL, WDR18, WDR33, WDR5, WIZ, WRN, XPO6, XRCC4, XRCC5, XRCC6, XRN2, YAF2, YBX3, YEATS4, YTHDC2, YY1, ZFP1, ZFP82, ZMAT3, ZMYM3, ZMYND11, ZNF195, ZNF227,
ZNF264, ZNF274, ZNF280D, ZNF302, ZNF324, ZNF324B, ZNF326, ZNF45, ZNF460, ZNF462, ZNF483, ZNF518A, ZNF552, ZNF566, ZNF568, ZNF569, ZNF585A, ZNF585B, ZNF620, ZNF625, ZNF638, ZNF649, ZNF688, ZNF689, ZNF724,
ZNF747, ZNF764, ZNF773, ZNF8, ZNF829
